Disease: centronuclear myopathy
Species: Mus musculus
Database: Alliance of Genome Resources disease annotations
Description: A congenital structural myopathy characterized by abnormally located nuclei in skeletal muscle cells. The nuclei are located in the center of the cell, instead of their normal location at the periphery.
Identifier: DOID:14717
Synonyms: centronuclear myopathies; MTM1; myotubular myopathies; myotubular myopathy; myotubular myopathy 1
Parent terms: is a congenital structural myopathy
Child terms with annotated genes: autosomal recessive centronuclear myopathy (6); autosomal dominant centronuclear myopathy (4); centronuclear myopathy X-linked (8)
Evidence codes: IEA electronic annotation; TAS traceable author statement

Associated genes (9):
- Mtmr2 (myotubularin related protein 2): implicated via orthology, IEA based on mtm-1 (Cel)
- Mtmr9 (myotubularin related protein 9): implicated via orthology, IEA based on mtm-9 (Cel)
- Klhl31 (kelch-like 31): implicated, TAS (Klhl31<em1Eno>) PMID:28872460
- Mtmr6 (myotubularin related protein 6): implicated via orthology, IEA based on mtm-6 (Cel)
- Mtmr1 (myotubularin related protein 1): implicated via orthology, IEA based on mtm-1 (Cel)
- Pln (phospholamban): implicated, TAS (Tg(Myh7-Pln)2Egk) PMID:26035394
- Dnm2 (dynamin 2): implicated, TAS (Dnm2<tm1.1Ics>) PMID:27870637 | implicated via orthology, IEA based on DNM2 (Hsa)
- Mtmr7 (myotubularin related protein 7): implicated via orthology, IEA based on mtm-6 (Cel)
- Mtm1 (X-linked myotubular myopathy gene 1): implicated, TAS (Mtm1<tm1.1Jman>) PMID:12391329 | implicated via orthology, IEA based on mtm-1 (Cel), mtm1 (Dre)

Further genes annotated to more specific terms (11):
- Bin2 (bridging integrator 2)
- Amph (amphiphysin)
- Ccdc78 (coiled-coil domain containing 78)
- Map3k20 (mitogen-activated protein kinase kinase kinase 20)
- Mtmr3 (myotubularin related protein 3)
- Mx2 (MX dynamin-like GTPase 2)
- Speg (SPEG complex locus)
- Gfer (growth factor, augmenter of liver regeneration)
- Mtmr4 (myotubularin related protein 4)
- Mtmr14 (myotubularin related protein 14)
- Bin1 (bridging integrator 1)
